RUFY2 (Homo sapiens): relations recorded in curated interaction databases

RUFY2 interacts with BMX (BIND/BioGRID/HPRD) [PMID 11877430]; CD70 (IntAct/BioGRID) [PMID 28514442, 33961781]; CEP170 (IntAct/BioGRID) [PMID 26186194, 28514442]; CEP170P1 (BioGRID) [PMID 33961781]; CUL3 (BioGRID) [PMID 35563538]; DISC1 (IntAct) [PMID 31413325]; DSCAM (IntAct) [PMID 35914814]; DUSP23 (IntAct/BioGRID) [PMID 21900206]; EEA1 (IntAct/BioGRID) [PMID 29568061]; EPHA3 (HPRD) [PMID 11877430]; EXOC1 (IntAct) [PMID 31413325]; FBXW7 (BioGRID) [PMID 33658012]; GYPA (BioGRID) [PMID 33961781]; HNF4A (BIND) [PMID 14988562]; KRAS (BioGRID) [PMID 30639242]; LAGE3 (BioGRID) [PMID 33961781]; LAMTOR1 (BioGRID) [PMID 34079125]; LRRC15 (BioGRID) [PMID 33961781]; NPTN (BioGRID) [PMID 33961781]; PEX14 (BioGRID) [PMID 34079125]; PMF1 (IntAct/BioGRID) [PMID 28514442, 33961781]; PURB (BioGRID) [PMID 26344197]; RAB32 (IntAct/BioGRID) [PMID 26496610]; RAB33A (IntAct/BioGRID) [PMID 32296183]; RAB33B (IntAct/BioGRID) [PMID 32296183].
RUFY2 interacts with RAB4A (BioGRID) [PMID 34079125]; RAB7A (BioGRID) [PMID 34432599]; RAB9A (BioGRID) [PMID 34079125]; RUFY1 (IntAct/BioGRID) [PMID 26496610, 28514442, 33961781, 36282215]; RUFY3 (IntAct/BioGRID) [PMID 28514442, 33961781]; SF3B3 (IntAct/BioGRID) [PMID 21900206]; SYCE1 (BioGRID) [PMID 33961781]; TPM1 (IntAct/BioGRID) [PMID 26186194, 28514442, 33961781]; TRIM37 (BioGRID) [PMID 33194618]; TRIM67 (BioGRID) [PMID 36215168].